Organism: Homo sapiens
Source: Harmonizome dataset Pathway Commons Protein-Protein Interactions
Set type: interacting protein
Association: protein-protein associations from low-throughput or high-throughput protein-protein interaction data
Measurement: association by data aggregation

Genes (472):
FLNB, BET1, VAMP3, RAC1, MYO7B, VPS33B, LRCH4, STXBP3, GNAI2, GNAI3, TP53BP2, RANBP17, STXBP2, CSNK1A1, RAP2B, CACYBP, ERLIN2, PRKDC, GLYR1, RAB10, CHD4, CDC42, CPNE3, GRB2, PPM1A,
VAPB, AP2B1, CDK4, RSF1, RAB18, RANBP1, VPS16, RALB, PPP1CA, GOLIM4, TAGLN2, EXOC2, SEL1L, CKAP5, EXOC1, SNX5, RAB5A, LIN7C, CDK5, CANX, XPO4, RACGAP1, DOCK6, CHMP5, DOCK1,
SEC61B, PLA2G4B, GOLPH3, CHMP1A, SFT2D3, ATP6V1E1, RAP1GDS1, RBX1, ACOT11, SEPTIN14, RAB43, ARHGAP8, CTNNB1, RAB33B, SNX1, PPP4R3A, RIMS1, AIDA, SEPTIN10, MAP2K4, PTK2, SNPH, NAPG, EXOC8, SLC25A33,
MAPK14, SNX2, ATP6V1C1, STX3, EIF2B1, RHOT1, PKN2, SMC4, ANXA5, VTI1A, VTA1, DGKK, TRRAP, SYNE2, RAB21, KIFC1, MCM2, EXOC7, CTNND1, ARF1, MYH9, CHD3, VPS33A, VPS36, BLOC1S5,
COG4, PLEKHH1, ERGIC3, PHB2, SPTBN1, CISD2, VPS4B, CPNE1, HSPA1B, AHNAK, PLEKHA7, ERLIN1, DST, MOSPD2, KIF1A, ARHGEF10L, GIGYF2, MAPK8, VPS35, EIF2B3, SMAD4, COPZ1, FRMPD3, VAV2, RAB6A,
CHMP1B, ANXA9, EXOC5, DGKQ, VPS28, ATP6V0C, TOM1, DCTN2, DNM2, USP9X, IQGAP1, CDC5L, GDI2, MAPRE1, PLEK2, SCFD2, NRBP1, ECSIT, EPS8L3, EIF2B5, HCFC1, USP8, RAB17, ACAP2, RABEP1,
BAZ1A, MAP2K3, GPRC5A, DCTN3, SLC30A9, IST1, NUP50, ATG5, EIF2B4, VPS51, ZFPL1, MAPK8IP3, PRKAR2A, RAN, DUSP3, ATP6V1D, ANXA7, LGMN, EPS8, PLA2G4A, UNC93B1, COPB1, ATP6V1B2, ARF4, ATM,
ATP6V1C2, PPP5C, VPS29, SYK, RAB13, LGR5, PTPN1, RHEB, PITPNB, TJP1, TRAPPC4, RAB35, ZW10, ABR, KIF20B, TLN2, HTT, RAB11B, RABL6, DIDO1, URGCP, DYNC1H1, CHMP2A, PLEC, CNPY3,
NSF, SEPTIN11, TLN1, VAPA, RAB5C, PPP1R9B, CDC42BPB, STX18, PSEN1, ILKAP, CREB3, RTN3, GOSR1, VAMP8, COPE, PLEKHA5, NIBAN2, STAMBPL1, TRIM28, AP1G1, RAB3GAP1, PDCD6IP, CASK, SNX3, GAA,
SKP1, SNX14, RHOT2, ARL6IP1, ELMO3, STX4, ASPSCR1, AKT1S1, CNN2, UCHL3, ARHGAP35, KLC2, RABL3, SYNJ2BP, ANXA2, PRKAG1, HGS, LRP10, RAB9A, ACTN4, BCCIP, EPB41L2, SNAP23, LMAN1, CDIPT,
STEAP3, RALA, TXLNA, PRAF2, PLS1, PPP1CB, PLIN3, ATP6V1G1, GNA11, RAP1A, ANXA4, COPB2, CDK1, SDF4, SIGMAR1, RAB1A, SPECC1L, GNAI1, RAB2A, SWAP70, EXOC4, STAG1, AP3D1, STARD5, KIF5B,
SMC3, CAB39, FNBP1L, RAB23, PLEKHG3, PGAM5, KIF2A, SHB, STOML2, GBF1, TFRC, NSMCE3, MYOF, ARL1, PIK3R1, USH1C, SEPTIN9, STAM, KLC4, SNX13, RRAS2, STAT1, PLEKHF2, EIF2B2, PITPNA,
SACM1L, MAPK7, RAB14, SCAMP2, IQGAP3, ERGIC1, ARAP1, ATP6V1H, ADAM10, AP2A1, EHD1, FLOT1, TRIM24, CENPV, DYNC1I2, COG3, TRAPPC3, EHD4, RAB19, SNX4, ANKRD11, JAK1, AP1M2, DYNC1LI2, RSU1,
TAP1, DNMBP, STAT3, LAMP1, EXOC3, ASAH1, ZFYVE1, PRKCD, DIAPH1, ATG7, GRIPAP1, SCFD1, ANXA11, USE1, TM9SF1, VPS4A, RAB5B, TEC, OSBP, HLA-C, IPCEF1, ANXA6, PIN1, UBC, RASL11A,
SNX12, RPS6KA5, XPOT, NCAPG, VIPAS39, CLTA, PDXDC1, RACK1, SMC2, KLC1, COPG1, CHP1, WASL, SMAD2, COMMD3, ATP6V1A, ARCN1, PPP2CA, ANXA1, PDCD6, TJP2, XPO7, SCAMP1, PDCD4, GNAS,
STX12, ELAVL1, ZWINT, SAR1A, TBC1D4, TPX2, SEPTIN7, SCAMP3, TNFAIP8, GOPC, TMED10, ARL2, BCAP31, BAZ1B, SEPTIN8, PIK3C2B, VAMP7, OSBPL10, RIF1, CALR, AGK, PDS5A, UHRF1, KIF4A, WASF2,
RABAC1, NUDC, SEC31A, STX16, EPHA2, SCARB2, VPS26A, HOOK1, VPS37B, FGD4, CCDC50, WASHC2A, RAB8A, NRAS, BIN1, RAPGEF4, ADRM1, MAPK3, SEC22B, STX5, RANGAP1, ARL8A, TXLNG, VAC14, LMO7,
MAD2L1, CSNK2A2, CADPS2, SGK3, PRKAB1, MAPKAPK3, SEPTIN2, SMC1A, VPS25, RMND1, EPS8L2, SNF8, PDS5B, BLOC1S6, MAPK1, RAB7A, ULK3, VASP, ZWILCH, DOCK5, PHB1, MARK2, PLEKHA2, CCND1, EIF2D,
SEC23A, VPS18, SCP2, CLTC, EXOC6, PPP1R7, ATP6V0D1, STARD10, GOSR2, ANXA3, TAP2, MVP, GSK3B, PTP4A1, IQGAP2, GNB1, SEC61A1, CFL1, RINT1, STX17, MTOR, RHOA

Gene list: BCAP29
B-cell receptor-associated protein 29.  (NCBI Entrez Gene Database, 55973)
Link: http://www.ncbi.nlm.nih.gov/gene/55973
